Phenotype: abnormal hippocampal pyramidal neuron dendrite morphology
Species: Rattus norvegicus
Database: Rat Genome Database, Mammalian Phenotype annotations
Description: structural anomaly of the highly branched tree-like process of the hippocampal neurons that have a pyramid-shaped soma with the apex and an apical dendrite pointed toward the pial surface and other dendrites and an axon emerging from the base
Identifier: MP:0020338
Parent terms: is a abnormal pyramidal neuron dendrite morphology

Genes whose perturbation gives this phenotype (1):
- Shank2 (SH3 and multiple ankyrin repeat domains 2): PMID:29970986
